exencephaly
Mus musculus (genes given as human orthologs), Harmonizome dataset MPO Gene-Phenotype Associations

neurocranial defects resulting in exposure or extrusion of the brain (Mammalian Phenotype Ontology, MP_0000914)

Link: http://www.informatics.jax.org/searches/Phat.cgi?id=MP:0000914
Set type: phenotype
Association: gene-phenotype associations from phenotyping studies of knockout mice
Measurement: association by various assays depending on phenotype

Genes (189):
ABI1 ALKBH1 ALX3 AMBRA1 AMT APAF1 APOB ARFGEF2 ARHGAP35 ATMIN ATP11A ATP2C1 AXIN2 B9D1 BAG6 BCL10 BMP2 BMP7 BMPER BRCA1 C2CD3 CALR CASP9 CECR2 CEP41
CFL1 CITED2 CREBBP CTNNBIP1 CYCS CYFIP2 CYP26A1 DEAF1 DLX5 DLX6 DNMT3L DVL2 DYNC2H1 EDA EP300 ERP44 F2R FKBP1A FKBP8 FOXP4 FURIN FUZ GADD45A GLDC GLI2
GLI3 GNB1 GPR161 GRHL2 GRHL3 GTF2I GTF2IRD1 HDAC4 HDAC8 HECTD1 HES1 HIC1 HMX1 HSD17B2 HSPG2 HTT IFT122 IFT140 IFT172 IFT57 IFT88 INKA1 INPP5E INTU ITGB1
ITPK1 JMJD6 JUN KAT2A KDM2B KDM6A KIF20B KIF3B KIF7 KMT2B LAMA5 LAMC1 LIAS LMO4 LPAR1 LRP2 LRP6 LUZP1 MAP3K4 MARCKS MARCKSL1 MBD4 MEGF8 MEN1 MIB2
MKKS MKS1 MSX1 MTHFD1L MTTP MYH10 NF1 NOG NPHP3 NUAK2 NUP133 NUP50 OPA1 OTX2 PALB2 PALLD PATZ1 PAX2 PAX3 PAX6 PFKL PHACTR4 PHGDH PIGA PIP5K1C
PITX2 PLXNB2 POR PSAT1 PTCH1 PTK7 PTPN9 PYGO2 RAB23 RALA RGMA ROR1 RPGRIP1L RPL24 RPL38 RYBP SALL1 SALL2 SALL4 SCRIB SCUBE1 SEMA4C SHROOM3 SIRT1 SKI
SLC25A19 SLC39A4 SMAD2 SMAD5 SMARCA4 SMARCC1 SOWAHB SP8 SPINT2 TBC1D32 TCF12 TCF7L1 TCOF1 TCTN2 TEAD2 TFAP2A TGIF1 TIAM1 TMEM107 TMEM67 TP53 TRAF6 TRIM45 TRIM71 TRPM6
TSC1 TULP3 TWIST1 TXN2 VCL WDR19 XRCC2 YBX1 YY1 ZBTB14 ZEB1 ZIC2 ZIC3 ZIC5
